Organism: Homo sapiens
Source: Harmonizome dataset HMDB Metabolites of Enzymes
Set type: metabolite
Association: protein-metabolite associations by manual literature curation
Measurement: association by literature curation

Genes (34):
- APOA1 (apolipoprotein A1)
- APOA4 (apolipoprotein A4)
- APOA5 (apolipoprotein A5)
- APOB (apolipoprotein B)
- APOC3 (apolipoprotein C3)
- APOE (apolipoprotein E)
- CD36 (CD36 molecule (CD36 blood group))
- CEL (carboxyl ester lipase)
- CES1 (carboxylesterase 1)
- CETP (cholesteryl ester transfer protein)
- CPT1A (carnitine palmitoyltransferase 1A)
- CPT1B (carnitine palmitoyltransferase 1B)
- CPT2 (carnitine palmitoyltransferase 2)
- DGAT1 (diacylglycerol O-acyltransferase 1)
- DGAT2 (diacylglycerol O-acyltransferase 2)
- LIPA (lipase A, lysosomal acid type)
- LIPC (lipase C, hepatic type)
- LIPE (lipase E, hormone sensitive type)
- LIPF (lipase F, gastric type)
- LIPG (lipase G, endothelial type)
- LPL (lipoprotein lipase)
- MGLL (monoglyceride lipase)
- MOGAT1 (monoacylglycerol O-acyltransferase 1)
- MOGAT2 (monoacylglycerol O-acyltransferase 2)
- MOGAT3 (monoacylglycerol O-acyltransferase 3)
- MTTP (microsomal triglyceride transfer protein)
- P4HB (prolyl 4-hydroxylase subunit beta)
- PLB1 (phospholipase B1)
- PNLIP (pancreatic lipase)
- PNLIPRP1 (pancreatic lipase related protein 1)
- PNLIPRP2 (pancreatic lipase related protein 2 (gene/pseudogene))
- PNPLA3 (patatin like domain 3, 1-acylglycerol-3-phosphate O-acyltransferase)
- PNPLA4 (patatin like domain 4, phospholipase and triacylglycerol lipase)
- SLC27A1 (solute carrier family 27 member 1)

Set: TG(20:2n6/14:1(9Z)/18:3(9Z,12Z,15Z))
Link: http://www.hmdb.ca/metabolites/HMDB53361
